abnormal small intestinal microvillus morphology
Mus musculus, Mouse Genome Informatics, Mammalian Phenotype annotations of single-gene genotypes

any structural anomaly of the additional extensions of the villi of the small intestine which protrude from the apical surface of the epithelial cells lining the villi; the microvilli increase the absorptive surface area of the small intestine by approximately 600-fold

Identifier: MP:0008109
Synonyms: abnormal small intestinal microvilli
Parent terms: is a abnormal small intestinal villus morphology
Child terms with annotated genes: decreased small intestinal microvillus size (5)

Genes whose perturbation gives this phenotype (8):
- Ap1m2 (adaptor protein complex AP-1, mu 2 subunit): Ap1m2<tm1.1Ohno>/Ap1m2<tm1.1Ohno> PMID:23684748
- Crb3 (crumbs family member 3): Crb3<tm1.2Bmar>/Crb3<tm1.2Bmar> PMID:24164893
- Ehbp1l1 (EH domain binding protein 1-like 1): Ehbp1l1<em1Aha>/Ehbp1l1<em1Aha> PMID:26833786
- Ezr (ezrin): Ezr<tm1Sats>/Ezr<tm1Sats> PMID:15809309
- Igf2bp1 (insulin-like growth factor 2 mRNA binding protein 1): Igf2bp1<Gt(OST33739)Lex>/Igf2bp1<Gt(OST33739)Lex> PMID:15121863
- Myo5b (myosin VB): Myo5b<tm1a(KOMP)Wtsi>/Myo5b<tm1a(KOMP)Wtsi> PMID:26201991
- Sav1 (salvador family WW domain containing 1): Sav1<tm1Dlim>/Sav1<tm1Dlim> PMID:18369314
- Wasf1 (WASP family, member 1): Wasf1<Gt(VICTR37)1Kwak>/Wasf1<Gt(VICTR37)1Kwak> PMID:12716942

Further genes annotated to more specific terms (3):
Pls1 Rab8a Ush1c
